Organism: Drosophila melanogaster
Source: Alliance of Genome Resources curated wild-type expression

Genes expressed here (3):
- Con (Connectin): (embryonic stage, RNA in situ) PMID:1505024; (embryonic stage, immunohistochemistry) PMID:1505024
- htl (heartless): (embryonic stage 13, RNA in situ) PMID:8330538
- ap (apterous): (embryonic stage, in situ reporter) PMID:1524829

Structure: muscle cell of abdominal 1 lateral transverse muscle 1
Any muscle cell (FBbt:00005074) that is part of some abdominal 1 lateral transverse muscle 1 (FBbt:00058495).
Identifier: FBbt:00000675
Synonyms: A1 LT1 cell
Parent terms: is a muscle cell of A1-7 lateral transverse muscle 1; is a abdominal 1 lateral transverse muscle cell; part of abdominal 1 lateral transverse muscle 1
